Organism: Xenopus laevis
Source: Alliance of Genome Resources disease annotations
Evidence codes: IEA electronic annotation

Associated genes (6):
- gfra1.L (GDNF family receptor alpha 1 L homeolog): marker via orthology, IEA based on GFRA1 (Hsa)
- vtn.L (vitronectin L homeolog): implicated via orthology, IEA based on VTN (Hsa)
- gfra1.S (GDNF family receptor alpha 1 S homeolog): marker via orthology, IEA based on GFRA1 (Hsa)
- stat3.L (signal transducer and activator of transcription 3 gene 1 L homeolog): marker via orthology, IEA based on STAT3 (Hsa)
- gdnf.L (glial cell derived neurotrophic factor L homeolog): marker via orthology, IEA based on GDNF (Hsa)
- gdnf.S (glial cell derived neurotrophic factor S homeolog): marker via orthology, IEA based on GDNF (Hsa)

Disease: Churg-Strauss syndrome
A vasculitits that is systemic vasculitis realized as blood vessel inflammation and has symptom asthma along with hay fever, rash and gastrointestinal bleeding.
Identifier: DOID:3049
Synonyms: allergic angiitis; Allergic Angiitis and Granulomatosis; Allergic Granulomatosis; allergic granulomatosis angiitis; Allergic Granulomatous and Angiitis; Allergic Granulomatous Angiitis
Parent terms: is a Granuloma; is a Anti-Neutrophil Cytoplasmic Antibody-Associated Vasculitis
